# regulation of actin filament depolymerization (GO:0030834)

Organism: Mus musculus
Source: miEAA, GO Annotations indirect mature

microRNAs (1):
- mmu-miR-149-5p
